Kinase: STK32B (serine/threonine kinase 32B)
Species: Homo sapiens
Database: KEA3, GTEx.coexp library
Content: genes co-expressed with the kinase across GTEx samples

Co-expressed genes (300):
IZUMO2, FAM221B, TMCO5A, PHF7, PLAAT5, CCDC116, LRTOMT, TTC29, EQTN, LINC00454, TEX53, RPL39L, ARHGAP28, CSMD2-AS1, RAB3IL1, LRRC27, ACTRT3, FNDC11, TEKT5, LINC02583, GARIN3, CCDC27, ROPN1, STPG3, SPESP1,
CPA5, LINC00113, SPATA42, WASHC3, SPACA1, SAXO1, EXD1, GOLGA2P9, MEX3B, COPRS, CCDC158, YBX2, ERICH2, PSORS1C1, AKNAD1, HSF2BP, BTG4, TPPP2, DSCR8, SPATA33, GSG1, ACRBP, ACR, LINC00301, TEX55,
TMCO2, NUTM1, RNF151, WDR87, SPZ1, C20orf141, DNAJB3P, MARCHF10, SUN3, PAPOLB, SPATA31D1, SRPK2, TEX38, CST13P, CRISP2, CHCT1, SPATA31F1, MORF4L1, LINC00851, PCSK4, RNF148, LYZL4, LINC00347, C10orf62, FAM225B,
TTLL8, CALR3, KLHL10, ZC3H11D, ZPBP, TRIML1, FAM225A, FAM186B, LRRC74A, GOLGA6L7, ODF2, IQCF2, TSPAN16, LRRIQ3, LINC02901, SPATA31C2, PFN4, MS4A6E, C16orf96, LINC02492, SPEM2, CCDC136, UBE2U, TBC1D28, IFT122,
GABRG3-AS1, EFCAB11, NELFE, ACTL7B, FAM228A, CCDC182, PHACTR2-AS1, ACTL7A, TULP2, CCDC178, C22orf42, TRIM36, CCER1, FBXO24, LINC01019, TDRD10, TBATA, CAPN11, TEX35, FBXO39, LINC01013, TSKS, TCFL5, ACRV1, SPATA19,
HDGFL1, PRKACG, SMCP, KRABD1, TCAM1P, SPMAP2, CCDC87, LINC01606, ADAM29, BPIFA3, ACTL9, TEX46, ACTL10, TSACC, TMEM225B, CRNDE, DDI1, EFCAB6, LEMD1, SPATA6, FSCN3, OSBPL10, SPACA9, CCNY, OSBPL10-AS1,
PDCL2, LINC01539, SPATA3, IQCF3, AK8, TEX26, CCDC185, MEA1, GPX4, UBQLN3, TXNDC2, DDX4, PGK2, ZFP91, LYZL2, TSGA10, FTMT, FAM217A, PROCA1, IHO1, C22orf23, USP50, CCDC196, BANF2, KIF2B,
TEKT3, AKR1E2, OAZ3, MEX3D, FANCD2OS, SPATA31C1, RNF133, C3orf22, SPA17, PDHA2, PWRN2, SPATA31G1, KHDRBS3, CCDC89, H1-7, RBMXL2, GLB1L, PACRGL, CIMIP2A, PPP1R36, HMGB4, C16orf82, CIMAP1C, CATSPERZ, C1orf94,
CIMIP4, CBY2, IRGC, AXDND1, RGS22, ADAD1, MEX3C, DYNLRB2, TSBP1, LINC01304, LRRCC1, TBX18-AS1, FSCB, ODF1, STKLD1, PRSS54, LINC01095, CCT8L2, GGN, SPATA12, NT5C1B, TTLL5, GK2, TMEM239, RAB11FIP5,
SPACA4, PRR30, SPACA3, C9orf43, PLCZ1, TPD52L3, CCIN, CCDC70, OR2H1, LYZL1, TTLL10, PRSS55, CATSPERE, TNP1, SUN5, GSTM3, BOD1L2, TEX44, TBC1D21, LINC01976, LINC00927, C16orf90, DAB1-AS1, CNBD2, TMEM270,
CFAP97D1, DEUP1, FNDC8, MOV10L1, CABYR, GARIN5A, CDIPTOSP, ACTRT2, CFAP300, GAPDHS, TMEM210, TCP11, GALNTL5, SPEM1, FAM229B, NUPR2, CIMIP2C, BAG5, GPR156, ADAM32, GARIN5B, TPGS2, JHY, RGSL1, UBL4B,
ASAP2, SLC9B1, SMKR1, DNAJB8, LINC01142, ACSBG2, LINC00658, ZNRF4, PRM1, CCDC54, SPACA7, CFAP184, MROH2B, GARIN1B, LINC01471, AGBL5, SOX30, ERICH6, MMEL1, IQCF1, GTSF1L, CEP112, MAEL, RPL10L, LRRC37A11P
